Organism: Homo sapiens
Source: Harmonizome dataset GO Biological Process Annotations 2025
Set type: biological process
Association: gene-biological process associations from curated gene annotations
Measurement: association by literature curation

Genes (7):
APELA, APLN, ATP1A2, GSK3A, HRC, NKX2-5, TGFB2

Gene set: positive regulation of blood circulation
Any process that activates or increases the frequency, rate or extent of blood circulation. (Gene Ontology, GO_1903524)
Link: http://amigo.geneontology.org/amigo/term/GO:1903524
